GO term: cristae formation
Species: Dictyostelium discoideum
Database: Gene Ontology annotations
Description: The assembly of cristae, the inwards folds of the inner mitochondrial membrane.
Identifier: GO:0042407
Parent terms: is a inner mitochondrial membrane organization
Aspect: biological process
Evidence codes: IBA biological aspect of ancestor

Genes annotated directly (2):
- DDB_G0270412 (hypothetical protein): involved in, IBA
- DDB_G0284263 (DNAJ heat shock N-terminal domain-containing protein): involved in, IBA
